Set: Cerebral palsy spastic hemiplegic
Species: Homo sapiens
Database: Enrichr library Rare Diseases GeneRIF ARCHS4 Predictions
Set type: genes associated with a disease
Resource: https://www.ncbi.nlm.nih.gov/gene/about-generif

Genes (200):
PRODH2, HAO2, CYP4A11, HGD, SERPINA5, FOSL2, TOM1, CFH, C4B, VTN, CFHR3, APOA5, ASGR2, SLC22A1, F12, TMPRSS6, TDO2, CXCL3, HP, CFHR2, UGT1A4, CYP2D6, FGB, SEC16B, ITIH1,
HAO1, BAAT, SMLR1, CYP4F3, ATRN, CFHR5, UGT2B10, APOC2, GLYCTK, CPN1, ICAM1, ABCG8, APOM, F5, PLG, CPB2, ACSM5, HPR, F9, GPR84, PAH, FMO5, ASL, FGL1, ITIH2,
AMDHD1, CFB, TAT, C4A, IL13RA1, AMBP, F2, PFKFB3, ORM1, SLC38A3, C2, F11, AGXT, SOD2, ABCG5, MTND4P20, TGFBR2, SERPINF2, UGT2B7, A2M, UROC1, MLXIPL, SLC25A47, HYAL1, AKR1C4,
SOCS3, FTCD, SLC39A14, ARHGEF10L, F13B, IRAK2, ORM2, SLCO1B1, AFM, ASGR1, C4BPA, IGF2R, SRC, H6PD, MST1, APOC4-APOC2, INHBC, FGG, C6, CFHR4, BCL3, ACSL4, PLAUR, ALDH4A1, C3,
APOC1, ANG, DPYS, GJB1, RP4-608O15.3, FMO3, C8A, CYP2C9, RRBP1, FGA, C5, AOX1, SBNO2, CYP4A22, C8B, FNDC3B, GYS2, MGAT1, SLC2A2, C3P1, CP, PGLYRP2, TNIP1, ITIH3, ATP13A3,
CYP27A1, KNG1, TMBIM1, ADH4, ABCB4, UGT2B4, HPX, PON1, ADH6, G6PC1, SERPINA11, HGFAC, CEBPB, SERPINA4, TF, ITIH4, AMPD3, CFI, CYP8B1, NR1I2, A1CF, MAT1A, AGT, ARHGAP31, HPD,
PXDC1, ADH1A, OSGIN1, APOF, SERPINA7, SERPINA1, OAF, C9, APCS, POR, SERPINC1, HPN, RP5-966M1.6, ARG1, ABCB11, SLC22A7, CYP2E1, MST1P2, SPHK1, APOH, F7, SDS, IER3, SPSB1, GCKR,
ABCC6, PTGS2, IL1B, SAA4, HNMT, ZC3H12A, LAMP1, SERPIND1, APOA2, GK, LRG1, FURIN, PROC, ACSL1, ANGPTL3, AHSG, NINJ1, C1RL, ACOX2, MBL2, CYP2C8, APOC3, BHMT2, ALB, HSD17B6
